Transcription factor: TEAD1 (TEA domain transcription factor 1)
Species: Homo sapiens
Database: ChEA3 tissue library, skin
Content: genes co-expressed with the factor in samples of this tissue

Co-expressed genes (299):
TRAM2, LAMC1, KIRREL1, TPM4, PALM2AKAP2, CREB3L2, TRIO, EXT1, FSTL1, MICAL2, PARVA, ATP8B1, GREM1, AFAP1, LASP1, ARCN1, CLIC4, ARHGAP35, TGOLN2, COL12A1, MYADM, MYOF, TLN1, FNDC3B, FBN1,
ZHX3, MAP4, FRMD6, CALD1, DAB2, ROCK2, MTCL2, SEC24D, JCAD, ARHGAP21, PXDN, FLNC, KIAA1549L, CRIM1, MAP4K4, ANO6, ACTN1, VCL, NID1, ANKRD52, SCRN1, ADAMTS2, KANK2, RAB23, PCDHGB5,
HDLBP, COL6A3, HEG1, LMO7, FBXL7, NDST1, CACNA1C, RBFOX2, ASAP1, GBF1, NRP1, LSM12P1, NAV1, CAVIN1, CDH11, GALNT10, FERMT2, COL5A2, EIF2AK4, THBS1, CLTC, PCDHGB7, RASA3, GIT2, MSN,
EPG5, SEPTIN11, SYNJ2, CREB3L1, MTCL1, FAT1, CCBE1, RAB11FIP5, DDR2, ASPH, TPM1, WASHC5, CTIF, ITGB1, DENND5A, XPO6, OSMR, CAPRIN1, ABL1, GPR176, TNS3, DCLK2, AC090094.1, PRRX1, CORO1C,
ATP2B4, FLNA, PRKCA, RPL23AP81, RRBP1, WWC2, PDGFRB, ANXA6, PPM1AP1, SYDE1, CLMP, ZCCHC24, DYNC1H1, PACS1, SPOCK1, NUP98, FN1, GNA12, CEP170, BACE1, ADD1, VGLL3, TLN2, COL1A1, ANTXR1,
TMEM47, ELK3, CNTNAP1, MCFD2, CD248, DIP2C, MME, COL1A2, CCN1, ITGA5, LRP1, PKD2, MYO1C, MYH9, AC008522.1, SEPTIN2, MXRA5, PATL1, SPECC1L, CITED2, ALPK2, CHST3, RUSC2, ATP13A3, APBB2,
NECTIN3, EIF4G2, DAAM2, FAM168A, NACC2, RAI14, OXTR, EPAS1, TGFBR2, ATP2A2, ADAM9, KDELR2, LOXL2, SCN8A, FARP1, ANTXR2, PEA15, LMOD1, ADAM12, NID2, EVC, ARHGEF17, LPIN2, RASSF8, ATP6V0CP3,
TXNRD1, CDC27, VASN, TRIP12, WNT5A, ADGRA2, SH3PXD2B, LOX, FBN2, CMTM1, MARCHF4, MRC2, ATP8B2, LAYN, SPRED2, MMP2, DLC1, MYBL1, AFF4, SEC61A1, EHD2, SACS, LAMB1, ABLIM3, IKBIP,
MYOCD, PIP5K1C, RGMB, LAMB2, RPTOR, ZDHHC7, CDC42BPB, KCTD20, ITSN1, TSPYL4, SERPINH1, RIPOR1, SETD7, ALDH1L2, TGFB1I1, RNF150, ATP10A, COPA, PAK2, ZYX, PIP4K2B, SULF1, KIF7, KCNMA1, SLC16A3,
ASCC3, HYCC1, ACVR1, ARHGAP17, NEK7, CAPN2, MAST2, LPAR1, KCTD10, LATS2, MYL9, UGGT1, IRAG1, MXRA8, STAG1, MXRA7, ACTN4, COL5A1, CCND1, APBB1IP, VIM, MAP1A, AKT3, RCN1, FKBP10,
TTC28, GBE1, SEMA5A, ZC3H7B, LRRC15, CHPF2, CDC50A, FAM168B, MKX, RP11-697E2.7, B3GNT9, AOX1, ALCAM, PDE1C, TNS2, FBXW8, SGCD, C11orf24, PCOLCE, DOCK10, PCDH10, XYLT1, IGF2R, NEK6, EFEMP2,
ARHGEF2, AHRR, DRAM1, MGRN1, HGSNAT, SRCAP, NFATC4, DNAJC13, SNX19, SCARF2, ABL2, IL6ST, FAM20B, YAP1, TIMP3, NFIC, ARHGEF11, IRS1, TMEM184B, FSCN2, ARSB, ANLN, PICALM, SLC39A14
